Organism: Homo sapiens
Source: Harmonizome dataset NURSA Protein Complexes
Set type: protein complex
Association: protein-protein complex associations by identification of protein in complex recovered using IP-MS
Measurement: protein complex by immuno-precipitation followed by mass spectrometry

Genes (61):
- ABCC4 (ATP binding cassette subfamily C member 4 (PEL blood group))
- ACADSB (acyl-CoA dehydrogenase short/branched chain)
- ACTC1 (actin alpha cardiac muscle 1)
- AGAP1 (ArfGAP with GTPase domain, ankyrin repeat and PH domain 1)
- AGAP3 (ArfGAP with GTPase domain, ankyrin repeat and PH domain 3)
- ANKRD62 (ankyrin repeat domain 62)
- ANXA1 (annexin A1)
- ATF2 (activating transcription factor 2)
- ATF7 (activating transcription factor 7)
- ATP5PB (ATP synthase peripheral stalk-membrane subunit b)
- CARM1 (coactivator associated arginine methyltransferase 1)
- COPS2 (COP9 signalosome subunit 2)
- CPSF7 (cleavage and polyadenylation specific factor 7)
- CSTA (cystatin A)
- DCD (dermcidin)
- DDB1 (damage specific DNA binding protein 1)
- DLAT (dihydrolipoamide S-acetyltransferase)
- DSG1 (desmoglein 1)
- EPN1 (epsin 1)
- FGF23 (fibroblast growth factor 23)
- FLNA (filamin A)
- GALNTL6 (polypeptide N-acetylgalactosaminyltransferase like 6)
- GALT (galactose-1-phosphate uridylyltransferase)
- GAPDH (glyceraldehyde-3-phosphate dehydrogenase)
- H1-1 (H1.1 linker histone, cluster member)
- H2AC8 (H2A clustered histone 8)
- H2BC10 (H2B clustered histone 10)
- H4C16 (H4 histone 16)
- HOOK1 (hook microtubule tethering protein 1)
- HOOK3 (hook microtubule tethering protein 3)
- HRNR (hornerin)
- HSD17B4 (hydroxysteroid 17-beta dehydrogenase 4)
- HSP90AB1 (heat shock protein 90 alpha family class B member 1)
- HSP90B1 (heat shock protein 90 beta family member 1)
- HSPA1B (heat shock protein family A (Hsp70) member 1B)
- HSPA5 (heat shock protein family A (Hsp70) member 5)
- HSPA9 (heat shock protein family A (Hsp70) member 9)
- HSPD1 (heat shock protein family D (Hsp60) member 1)
- KCNJ12 (potassium inwardly rectifying channel subfamily J member 12)
- KIF5B (kinesin family member 5B)
- KIF5C (kinesin family member 5C)
- KLC1 (kinesin light chain 1)
- KLC2 (kinesin light chain 2)
- LRPPRC (leucine rich pentatricopeptide repeat containing)
- ME2 (malic enzyme 2)
- MPRIP (myosin phosphatase Rho interacting protein)
- MTTP (microsomal triglyceride transfer protein)
- NFKB2 (nuclear factor kappa B subunit 2)
- NUDT21 (nudix hydrolase 21)
- PCMT1 (protein-L-isoaspartate (D-aspartate) O-methyltransferase)
- PDHA1 (pyruvate dehydrogenase E1 subunit alpha 1)
- PDHB (pyruvate dehydrogenase E1 subunit beta)
- PPP1R12A (protein phosphatase 1 regulatory subunit 12A)
- RAB43 (RAB43, member RAS oncogene family)
- RBP7 (retinol binding protein 7)
- RELA (RELA proto-oncogene, NF-kB subunit)
- RPS27A (ribosomal protein S27a)
- S100A9 (S100 calcium binding protein A9)
- SNX13 (sorting nexin 13)
- TEPSIN (TEPSIN adaptor related protein complex 4 accessory protein)
- UBL4A (ubiquitin like 4A)

Gene list: BL173 (MDM2)
